Organism: Homo sapiens
Source: Harmonizome dataset TargetScan Predicted Conserved microRNA Targets
Set type: microRNA
Association: target gene-microRNA associations predicted using conserved miRNA seed sequences
Measurement: association by computational motif search

Genes (426):
SOX6, PFKFB1, ELMOD1, MORN4, ACTL6A, PHF6, TLR7, CCNG1, PTPRG, MYF5, TAOK1, KCTD16, ZZZ3, CYRIB, MAT2A, DMRTC1, VAMP3, DMRTC1B, RAP1GAP2, CD40LG, DNM1L, MET, TRIM2, ANKS1B, HOXB8,
FOXJ2, TRAPPC6B, ZBTB10, PRKAA2, YWHAZ, ARNT2, PALM2AKAP2, TMEM181, MBP, COL12A1, ASCL1, MAPK10, BRPF1, STK38L, ADD2, FGF18, GPRIN3, PAPOLA, NDC1, YTHDF1, QDPR, MAPK1IP1L, MPHOSPH8, ANKRD12, ZNF48,
ANK2, JAZF1, PIK3C2A, CNTNAP1, MARVELD2, HOXC8, ARID1B, HTR2C, THAP12, PUM1, STK39, SLC29A1, GAS1, PHACTR1, NOTCH1, TENM1, RAB14, REPS2, PTP4A2, LLGL2, ZNRF3, MYC, APH1A, ZMPSTE24, THSD7B,
PLAGL1, JAKMIP1, MIER2, MOSPD1, MAPK4, GPR158, NEUROD1, SPEN, CTNND2, GRM1, MYB, RBM24, USP15, PPP1R12A, PAXBP1, CBX5, MID2, YIPF2, SAP30L, ELAVL2, SRGAP1, NR4A2, ATMIN, PLEKHA1, DLL1,
CREB1, ATP1B3, MED13, NKX3-1, NRF1, PAPOLG, ETS1, CAPN6, AP1S2, ADORA2A, DNALI1, GNG10, RBM23, DNAJC25-GNG10, RIMBP2, TXLNG, POU2F1, ARRDC3, BACE1, ERLIN1, NETO1, IQGAP2, WASF1, ZNF148, CACNA1A,
RAP1GAP, MLLT3, DHX40, CALD1, RALA, MARCHF5, GABPA, ACADVL, DIP2C, POU4F1, MIMS1, PSMD5, RALGPS2, GTF3C2, FOXP1, CDK14, STK4, XKR6, ACSL1, ADAMTS9, ITSN1, ACVR1C, TESK1, ARL5B, SYT1,
AP3M1, MTUS2, HELZ, UBE2W, SEC31B, FAM219B, DAAM1, FAM219A, TFRC, FBXO45, MAGI1, TOX, CDKL2, MIDEAS, SOX4, ISG20L2, MYCN, STIM2, CASKIN2, ABRAXAS2, DGKI, AMER1, GRHL1, TMEM87A, CELF2,
PPP6R2, NRN1, EGR2, FKBP1B, LRRC7, PDGFRA, NFYA, ETV6, ADGRL2, CNNM3, ATG7, APPL1, FAM114A1, PRLR, ERGIC1, SYNGR1, BCAS1, MARCHF6, KCNE5, LMAN2L, ARHGEF10L, ATAD2B, GK5, STRBP, ZMYND11,
IRF6, MYH9, NUP58, YAF2, RIMS1, RANBP17, RANBP3, NDRG1, AHCYL2, SV2A, ACTR1A, CPA4, SPOCK2, LITAF, TMCC3, FRMD4A, ZNF207, HS3ST3B1, TPBG, MIGA2, MTDH, INPPL1, AFDN, UHRF2, ST18,
RASGRP4, CELSR3, IGDCC4, CFAP418, DUSP3, PURB, RDH5, GRID1, TMEM132B, FAT2, WIPF3, RBFOX2, SPTBN2, CGGBP1, KCNH1, RAE1, KCNK3, KLHL29, TARBP2, KCNA1, ANK3, SENP3, DSEL, EVI5L, SKP1,
SLC7A8, UBE2Q1, CALN1, LPIN3, STIM1, OCRL, IKBKE, LRP6, EML6, CALCR, ARID2, DLGAP1, GAS7, BTG2, TRAFD1, ASPHD2, ARHGAP1, MYADM, MRPL52, TAF9B, SIRT6, SPSB4, DLG1, THSD7A, CORIN,
PPP1R10, HDAC4, UBE2L3, NALF2, HNF1A, EDARADD, SPARC, NFIX, NEURL1B, SIRT5, SHISA6, PGAP4, ZNF282, ZNF398, ALCAM, ESRRA, MARCKSL1, DENND1B, ABCC1, MTMR9, GATAD2A, PPP3CA, TCF12, ZMYM3, ELAVL1,
RIC8B, NAV3, PDS5A, SPEG, KIAA0753, TBC1D30, SCN3A, NFAT5, FOSL2, ADAM22, LINGO1, SC5D, RPS6KA4, MAP1A, SIX3, CERS2, AGTRAP, TMEM97, SETD7, PHACTR4, MLLT1, RNF4, MAP4K4, SYNC, GPR173,
PDE4D, NAPEPLD, TLK1, SSH2, CDC37, PDE7B, RET, CNTNAP5, ORAI3, SPTB, AP1B1, MBLAC2, ASB1, PARD6B, DCAF7, PGRMC2, LPP, THRB, MYRIP, RICTOR, RAB9B, CRTC1, TFDP2, TMEM151B, MSI1,
MTCL1, UBR7, FBXO41, JARID2, CELF3, RTL6, EFNB1, NOTCH2, SDHC, GLCE, SLC25A36, ANKRD52, ZC3H12B, TBC1D12, KLHL24, RNF41, USP46, NAA50, RNF8, PLEKHM3, SMAD2, PEAK1, CDK6, CNOT6L, ZBTB34,
XIAP, HYCC2, STN1, VAMP2, NCOR2, PRR3, FOXN3, NAV1, PDE4B, ILDR2, SGSM2, FMN1, VPS37D, ZNF346, CNOT6, VCL, B4GALT2, MTF1, PPARGC1B, EIF4E3, ARK2C, NEXMIF, MAPK1, ANTXR2, POFUT1,
ARHGEF12, ATXN7L3, PTAR1, PGAP1, TMOD2, AAK1, ESS2, NSD1, BMPR2, LIMD1, CACNA2D2, RANBP10, GIGYF1, ST8SIA3, CTDSP2, RNF144B, PAPPA, GRIP2, UCK2, PEG10, KLF12, CREB5, NDST1, SHISA7, NPTX1,
ADGRL1

Gene set: hsa-miR-2682
Link: http://www.targetscan.org/cgi-bin/targetscan/vert_70/targetscan.cgi?mirg=hsa-miR-2682
